# rigid spine muscular dystrophy 1

Organism: Homo sapiens
Source: Rat Genome Database disease ontology annotations
Evidence codes: EXP inferred from experiment; IAGP association of genotype and phenotype; ISS sequence or structural similarity

A congenital muscular dystrophy characterized by intrasarcoplasmic aggregates of desmin resulting in spinal rigidity, abnormal posture (limitation of neck and trunk flexure), progressive scoliosis of the spine, early marked cervico-axial muscle weakness with relatively preserved strength and function of the extremities and progressive respiratory insufficiency that has material basis in homozygous or compound heterozygous mutation in the SEPN1 gene on chromosome 1p36.

Genes annotated directly (6):
- ACTA1 (actin alpha 1, skeletal muscle): IAGP from ClinVar PMID:27854218
- ELAC2 (elaC ribonuclease Z 2): IAGP from ClinVar PMID:28492532
- HMGCS1 (3-hydroxy-3-methylglutaryl-CoA synthase 1): IAGP from ClinVar PMID:25741868
- RYR1 (ryanodine receptor 1): IAGP from ClinVar PMID:17033962
- SELENON (selenoprotein N): EXP from CTD; IAGP from ClinVar; IAGP from OMIM; 23 more
- TTN (titin): IAGP from ClinVar PMID:25741868

Identifier: DOID:0110633
Synonyms: classic MMD; classic multiminicore disease; classic multiminicore myopathy; CMYP3; congenital muscular dystrophy, merosin positive with early spine rigidity; congenital muscular dystrophy with rigid spine
Parent terms: is a congenital muscular dystrophy; is a autosomal recessive disease; is a scoliosis
